# urticaria

Organism: Xenopus laevis
Source: Alliance of Genome Resources disease annotations
Evidence codes: IEA electronic annotation

A skin disease characterized by skin rash notable for pale red, raised and itchy bumps, located in the upper dermis.

Associated genes (21):
- crp.L (C-reactive protein, pentraxin-related L homeolog): marker via orthology, IEA based on CRP (Hsa)
- sod2.S (superoxide dismutase 2 S homeolog): marker via orthology, IEA based on SOD2 (Hsa)
- adrb2.S (adrenoceptor beta 2 S homeolog): implicated via orthology, IEA based on ADRB2 (Hsa)
- f2.L (coagulation factor II, thrombin L homeolog): marker via orthology, IEA based on F2 (Hsa)
- adrb2.L (adrenoceptor beta 2 L homeolog): implicated via orthology, IEA based on ADRB2 (Hsa)
- crp.4.L (C-reactive protein, pentraxin-related, gene 4 L homeolog): marker via orthology, IEA based on CRP (Hsa)
- gstm1.S (glutathione S-transferase mu 1 S homeolog): implicated via orthology, IEA based on GSTM1 (Hsa)
- ptpn22.L (protein tyrosine phosphatase non-receptor type 22 L homeolog): implicated via orthology, IEA based on PTPN22 (Hsa)
- ltc4s.2.L (leukotriene C4 synthase, gene 2 L homeolog): implicated via orthology, IEA based on LTC4S (Hsa)
- crp.2.L (C-reactive protein, pentraxin-related, gene 2 L homeolog): marker via orthology, IEA based on CRP (Hsa)
- ccr2.L (chemokine (C-C motif) receptor 2 L homeolog): implicated via orthology, IEA based on CCR2 (Hsa)
- ngfr.S (nerve growth factor receptor S homeolog): marker via orthology, IEA based on NGFR (Hsa)
- il18.L (interleukin 18 gene 1 L homeolog): marker via orthology, IEA based on IL18 (Hsa)
- crp.2.S (C-reactive protein, pentraxin-related, gene 2 S homeolog): marker via orthology, IEA based on CRP (Hsa)
- ccr2.S (chemokine (C-C motif) receptor 2 S homeolog): implicated via orthology, IEA based on CCR2 (Hsa)
- il18.S (interleukin 18 gene 1 S homeolog): marker via orthology, IEA based on IL18 (Hsa)
- f2.S (coagulation factor II, thrombin S homeolog): marker via orthology, IEA based on F2 (Hsa)
- bdnf.L (brain-derived neurotrophic factor L homeolog): marker via orthology, IEA based on BDNF (Hsa)
- ngfr.L (nerve growth factor receptor L homeolog): marker via orthology, IEA based on NGFR (Hsa)
- bdnf.S (brain-derived neurotrophic factor S homeolog): marker via orthology, IEA based on BDNF (Hsa)
- sod2.L (superoxide dismutase 2 L homeolog): marker via orthology, IEA based on SOD2 (Hsa)

Further genes annotated to more specific terms (3):
- mhc1-uaa.L (major histocompatibility complex, class I, UA alpha chain L homeolog)
- nlrc4.L (NLR family, CARD domain containing 4 L homeolog)
- plcg2.L (phospholipase C gamma 2 L homeolog)

Identifier: DOID:1555
Synonyms: Hives; urticarias
Parent terms: is a Immediate Hypersensitivity; is a vascular skin disease
Child terms with annotated genes: familial cold autoinflammatory syndrome (2); familial cold autoinflammatory syndrome 3 (1); Melkersson-Rosenthal syndrome (1)
